Organism: Mus musculus (genes given as human orthologs)
Source: Harmonizome dataset MPO Gene-Phenotype Associations
Set type: phenotype
Association: gene-phenotype associations from phenotyping studies of knockout mice
Measurement: association by various assays depending on phenotype

Genes (15):
- ABCG5 (ATP binding cassette subfamily G member 5)
- BUB1B (BUB1 mitotic checkpoint serine/threonine kinase B)
- GATA1 (GATA binding protein 1)
- GFI1B (growth factor independent 1B transcriptional repressor)
- GP1BA (glycoprotein Ib platelet subunit alpha)
- JAK2 (Janus kinase 2)
- MAFG (MAF bZIP transcription factor G)
- MMP9 (matrix metallopeptidase 9)
- MPIG6B (megakaryocyte and platelet inhibitory receptor G6b)
- MYB (MYB proto-oncogene, transcription factor)
- MYH9 (myosin heavy chain 9)
- RABGGTA (Rab geranylgeranyltransferase subunit alpha)
- RANBP10 (RAN binding protein 10)
- RASA3 (RAS p21 protein activator 3)
- ZFPM1 (zinc finger protein, FOG family member 1)

Gene list: abnormal megakaryocyte differentiation
atypical production of or inability to produce of a giant cell 50 to 100 micron in diameter, with a greatly lobulated nucleus, found in the bone marrow; mature blood platelets are released from its cytoplasm (Mammalian Phenotype Ontology, MP_0000229)
Link: http://www.informatics.jax.org/searches/Phat.cgi?id=MP:0000229
